Gene list: growth disorders
Species: Homo sapiens
Database: Harmonizome dataset GAD Gene-Disease Associations
Set type: disease
Association: gene-disease associations curated from genetic association studies
Measurement: genetic association by data aggregation from genome-wide association and other genetic association studies

Genes (8):
- CYP2A6 (cytochrome P450 family 2 subfamily A member 6)
- GHR (growth hormone receptor)
- IGF1 (insulin like growth factor 1)
- IGFALS (insulin like growth factor binding protein acid labile subunit)
- IGFBP3 (insulin like growth factor binding protein 3)
- PPARD (peroxisome proliferator activated receptor delta)
- SHOX (SHOX homeobox)
- SLC6A3 (solute carrier family 6 member 3)
